GO term: regulation of cell differentiation
Species: Candida albicans SC5314
Database: Gene Ontology annotations
Description: Any process that modulates the frequency, rate or extent of cell differentiation, the process in which relatively unspecialized cells acquire specialized structural and functional features.
Identifier: GO:0045595
Parent terms: is a regulation of developmental process; is a regulation of cellular process
Regulates: regulates cell differentiation
Child terms with annotated genes: negative regulation of cell differentiation (2); positive regulation of cell differentiation (3); regulation of cell development (5)
Aspect: biological process
Evidence codes: IGI genetic interaction; IMP mutant phenotype

Genes annotated directly (3):
- EFG1 (KilA-N domain-containing central transcriptional regulator EFG1): acts upstream of or within, IMP PMID:17880264
- EFH1 (KilA-N domain-containing transcriptional regulator EFH1): acts upstream of or within, IMP PMID:15218092
- SIR2 (Sir2p): acts upstream of or within, IGI with SGD:S000002200 PMID:10228170; IMP PMID:10228170

Further genes annotated to more specific terms (5):
CAALFM_C600260WA, CDC24, CLB2, HST7, YPT31
